Gene set: kynurenine
Organism: Homo sapiens
Source: Harmonizome dataset GeneRIF Biological Term Annotations
Set type: biological term
Association: gene-biological term associations from literature-supported statements describing functions of genes
Measurement: association by literature curation

Genes (9):
- AADAT (aminoadipate aminotransferase)
- AHR (aryl hydrocarbon receptor)
- IDO1 (indoleamine 2,3-dioxygenase 1)
- IDO2 (indoleamine 2,3-dioxygenase 2)
- IFNG (interferon gamma)
- IL1B (interleukin 1 beta)
- KMO (kynurenine 3-monooxygenase)
- NFKB1 (nuclear factor kappa B subunit 1)
- TSTD1 (thiosulfate sulfurtransferase like domain containing 1)
